Organism: Mus musculus
Source: Mouse Genome Informatics, Mammalian Phenotype annotations of single-gene genotypes

Genes whose perturbation gives this phenotype (7):
- Ptch1 (patched 1): Ptch1<mes>/Ptch1<mes> PMID:8830098
- Lepr (leptin receptor): Lepr<db-2J>/Lepr<db-2J> PMID:378276
- Mab21l1 (mab-21-like 1): Mab21l1<tm1Nao>/Mab21l1<tm1Nao> PMID:12642482
- Nhlh2 (nescient helix loop helix 2): Nhlh2<tm1Irk>/Nhlh2<tm1Irk> PMID:9090387
- Kiss1 (KiSS-1 metastasis-suppressor): Kiss1<tm1Rla>/Kiss1<tm1Rla> PMID:17595229
- Kiss1r (KISS1 receptor): Kiss1r<tm1Rla>/Kiss1r<tm1Rla> PMID:17595229
- Gnrhr (gonadotropin releasing hormone receptor): Gnrhr<Gt(181A6)Cmhd>/Gnrhr<Gt(181A6)Cmhd> PMID:20068010

Phenotype: small male preputial gland
reduced size of the sebaceous glands of the corona and neck of the glans penis
Identifier: MP:0002716
Synonyms: decreased male preputial gland size; small male preputial glands
Parent terms: is a abnormal male preputial gland morphology; is a small sebaceous gland
